# Contact hypersensitivity

Organism: Homo sapiens
Source: DisGeNET, curated associations
Class: Pathologic Function

Associated genes (71):
- AHR (aryl hydrocarbon receptor): score 0.30; CTD; 1 papers
- BCL2 (BCL2 apoptosis regulator): score 0.30; CTD; 1 papers
- CASP8 (caspase 8): score 0.30; CTD; 1 papers
- CD86 (CD86 molecule): score 0.30; CTD; 1 papers
- CD44 (CD44 molecule (IN blood group)): score 0.30; CTD; 1 papers
- CCR1 (C-C motif chemokine receptor 1): score 0.30; CTD; 1 papers
- CRHR1 (corticotropin releasing hormone receptor 1): score 0.30; CTD; 1 papers
- CCN2 (cellular communication network factor 2): score 0.30; CTD; 1 papers
- CTSS (cathepsin S): score 0.30; CTD; 1 papers
- CYP1A1 (cytochrome P450 family 1 subfamily A member 1): score 0.30; CTD; 1 papers
- CYP1B1 (cytochrome P450 family 1 subfamily B member 1): score 0.30; CTD; 1 papers
- AKR1C2 (aldo-keto reductase family 1 member C2): score 0.30; CTD; 1 papers
- DDIT3 (DNA damage inducible transcript 3): score 0.30; CTD; 1 papers
- DEFB1 (defensin beta 1): score 0.30; CTD; 1 papers
- NQO1 (NAD(P)H quinone dehydrogenase 1): score 0.30; CTD; 1 papers
- DUSP1 (dual specificity phosphatase 1): score 0.30; CTD; 1 papers
- FABP4 (fatty acid binding protein 4): score 0.30; CTD; 1 papers
- FLG (filaggrin): score 0.30; CTD; 1 papers
- MLANA (melan-A): score 0.30; CTD; 1 papers
- FTH1 (ferritin heavy chain 1): score 0.30; CTD; 1 papers
- G6PD (glucose-6-phosphate dehydrogenase): score 0.30; CTD; 1 papers
- GLB1 (galactosidase beta 1): score 0.30; CTD; 1 papers
- GCLC (glutamate-cysteine ligase catalytic subunit): score 0.30; CTD; 1 papers
- CXCR3 (C-X-C motif chemokine receptor 3): score 0.30; CTD; 1 papers
- GSR (glutathione-disulfide reductase): score 0.30; CTD; 1 papers
- GSS (glutathione synthetase): score 0.30; CTD; 1 papers
- GSTP1 (glutathione S-transferase pi 1): score 0.30; CTD; 1 papers
- NRG1 (neuregulin 1): score 0.30; CTD; 1 papers
- HLA-DMA (major histocompatibility complex, class II, DM alpha): score 0.30; CTD; 1 papers
- HMOX1 (heme oxygenase 1): score 0.30; CTD; 1 papers
- HSPB1 (heat shock protein family B (small) member 1): score 0.30; CTD; 1 papers
- HSP90AA1 (heat shock protein 90 alpha family class A member 1): score 0.30; CTD; 1 papers
- IGFBP2 (insulin like growth factor binding protein 2): score 0.30; CTD; 1 papers
- IGFBP6 (insulin like growth factor binding protein 6): score 0.30; CTD; 1 papers
- IL18 (interleukin 18): score 0.30; CTD; 1 papers
- ING1 (inhibitor of growth family member 1): score 0.30; CTD; 1 papers
- KRT2 (keratin 2): score 0.30; CTD; 1 papers
- KRT4 (keratin 4): score 0.30; CTD; 1 papers
- KRT10 (keratin 10): score 0.30; CTD; 1 papers
- LCN2 (lipocalin 2): score 0.30; CTD; 1 papers
- MMP8 (matrix metallopeptidase 8): score 0.30; CTD; 1 papers
- MMP10 (matrix metallopeptidase 10): score 0.30; CTD; 1 papers
- NQO2 (N-ribosyldihydronicotinamide:quinone dehydrogenase 2): score 0.30; CTD; 1 papers
- OSM (oncostatin M): score 0.30; CTD; 1 papers
- PI3 (peptidase inhibitor 3): score 0.30; CTD; 1 papers
- PSMD12 (proteasome 26S subunit, non-ATPase 12): score 0.30; CTD; 1 papers
- S100A8 (S100 calcium binding protein A8): score 0.30; CTD; 1 papers
- SAA1 (serum amyloid A1): score 0.30; CTD; 1 papers
- SERPINB3 (serpin family B member 3): score 0.30; CTD; 1 papers
- SERPINB4 (serpin family B member 4): score 0.30; CTD; 1 papers
- SOD1 (superoxide dismutase 1): score 0.30; CTD; 1 papers
- SOD3 (superoxide dismutase 3): score 0.30; CTD; 1 papers
- TLR4 (toll like receptor 4): score 0.30; CTD; 1 papers
- TPSAB1 (tryptase alpha/beta 1): score 0.30; CTD; 1 papers
- TXN (thioredoxin): score 0.30; CTD; 1 papers
- TXNRD1 (thioredoxin reductase 1): score 0.30; CTD; 1 papers
- VEGFA (vascular endothelial growth factor A): score 0.30; CTD; 1 papers
- PIR (pirin): score 0.30; CTD; 1 papers
- TNFSF9 (TNF superfamily member 9): score 0.30; CTD; 1 papers
- CLDN1 (claudin 1): score 0.30; CTD; 1 papers
- CXCL14 (C-X-C motif chemokine ligand 14): score 0.30; CTD; 1 papers
- PRDX6 (peroxiredoxin 6): score 0.30; CTD; 1 papers
- HDAC4 (histone deacetylase 4): score 0.30; CTD; 1 papers
- CCL27 (C-C motif chemokine ligand 27): score 0.30; CTD; 1 papers
- KIF2C (kinesin family member 2C): score 0.30; CTD; 1 papers
- SLC7A11 (solute carrier family 7 member 11): score 0.30; CTD; 1 papers
- STOML2 (stomatin like 2): score 0.30; CTD; 1 papers
- TLR8 (toll like receptor 8): score 0.30; CTD; 1 papers
- UGT1A6 (UDP glucuronosyltransferase family 1 member A6): score 0.30; CTD; 1 papers
- UGT1A1 (UDP glucuronosyltransferase family 1 member A1): score 0.30; CTD; 1 papers
- AKR1B10 (aldo-keto reductase family 1 member B10): score 0.30; CTD; 1 papers

UMLS: C0162351
